# VIM

Organism: Homo sapiens
Source: Harmonizome dataset Pathway Commons Protein-Protein Interactions
Set type: interacting protein
Association: protein-protein associations from low-throughput or high-throughput protein-protein interaction data
Measurement: association by data aggregation

vimentin. This gene encodes a member of the intermediate filament family. Intermediate filamentents, along with microtubules and actin microfilaments, make up the cytoskeleton. The protein encoded by this gene is responsible for maintaining cell shape, integrity of the cytoplasm, and stabilizing cytoskeletal interactions. It is also involved in the immune response, and controls the transport of low-density lipoprotein (LDL)-derived cholesterol from a lysosome to the site of esterification. It functions as an organizer of a number of critical proteins involved in attachment, migration, and cell signaling. Mutations in this gene causes a dominant, pulverulent cataract.[provided by RefSeq, Jun 2009] (NCBI Entrez Gene Database, 7431)

Genes (2333):
TRA2B, TUBB3, SNX12, UBD, CNOT9, CLNS1A, TIMM50, SEH1L, GALK1, MCM4, HP1BP3, BAG2, DRG1, RBMXL2, MAD1L1, CHMP4B, RPL37A, PGRMC2, PHB1, THOC3, CWC15, TRPM8, SRSF7, TM9SF2, ERAL1,
SYN1, SLC3A2, SNRPD2, UBE2N, CHD1L, KTI12, ACACA, TRIM68, GART, CTSA, HLA-H, S100A9, MEMO1, CLTA, COPRS, LRPPRC, ARPC2, RPS10, TRADD, SEPTIN7, CHD7, SNRPC, TPR, HNRNPUL2, SF3A3,
EXOSC6, MAP1B, H1-6, MED17, PGAM5, AQR, TUBB, NDUFS3, SNRPD3, PKP1, LYAR, MCM3, DUT, PPP2CB, COPS6, PPIH, CHD3, CNOT11, RPLP0, GCDH, ACOT8, VTA1, ACIN1, HDAC1, XRN2,
TTR, PUM2, TRPV5, VAMP3, ZNF384, SNRPD1, TUBGCP4, RASSF1, PAXIP1, SCN1A, BYSL, PPP2R1B, RPS9, NME1, KIF5B, MAP3K1, UBE2L3, ACO2, PSMB5, FYTTD1, EIF2D, CALD1, RIPK3, NUP188, DNTTIP1,
SRSF11, ERH, ERCC6L, IGHM, AP2B1, FABP4, MYH11, XRCC6, DENND3, RPL14, HPRT1, DOCK2, SART1, CAMK2D, BRD8, ANXA6, ACAT1, CRCT1, FYCO1, KRT80, PUM1, DHX8, PAFAH1B3, TUBA4A, ABHD10,
RTCB, ENO1, OLA1, ARHGEF1, NFKB2, INPPL1, EIF4G1, ADAMTSL4, TRPV2, CACNA1C, R3HCC1, SUMO3, TMEM205, TUBA3C, CCNB1, IRAK1, CATSPERG, HAP1, JUP, EPRS1, GLG1, RBM3, DEFB1, COPG1, DIAPH3,
STIP1, RPS21, DDB1, CBL, THOC2, SLC25A6, AGO3, STAU1, SP1, DLD, PLOD1, EFTUD2, BCKDHA, RPL8, IST1, NDC80, EIF4H, SH3YL1, ADNP, CDC27, HM13, HCFC1, TSG101, KDELR2, PPP6C,
GSPT1, SARS2, TUBB4B, HMGB2, CATSPERD, IGF2BP2, GTF3C4, HK2, MME, CSN2, KHDRBS1, NUP214, RPS27L, INTS13, USP10, AP3D1, SPRTN, TRPM6, CHMP2A, ACSL4, MED1, G3BP2, WIZ, PCBP1, MCCC1,
VDAC1, XBP1, DHX15, RPL23A, RFC1, RPL23, ACTG1, GID8, HAX1, SSRP1, TBC1D15, HBS1L, ANXA3, TOGARAM1, KRT75, BABAM1, STAT1, MYH2, BRD1, RYR2, GNB2, POLR3E, CNN1, CACNB4, NIF3L1,
CKB, POLR2H, SNUPN, RXRB, RBM47, PGAM1, RPS4X, RPS4Y1, NCOA3, UBE2S, ACTN1, PRMT1, ATP5PO, RASSF5, TRMT1L, NAA15, KIF3A, RAD50, SMC2, SNRNP40, ZC3H14, ACTN4, TMEM109, RPTN, ABCF3,
FUBP1, NACA, POLR2A, MAT2A, EHMT1, MYL12B, RPS24, CASP3, TIMM23, DOCK1, ATP1B3, GSDME, ATP5MG, HNRNPM, DNAJB1, PRKACA, IGF2BP3, MTHFD1, SLC7A6, SENP3, KPNB1, LRRK2, NIP7, SFXN1, TARDBP,
ZHX1, RPL26L1, TFAM, SNRNP200, PRSS1, UPP1, SRPX, RAVER1, PCNA, KBTBD6, PFN2, PSD4, CACNA2D3, SLC16A1, SLC25A33, KRT9, NEFL, CARD10, DDX18, RBBP7, CDK3, HBE1, TIMM13, SRSF12, NELFB,
TMOD3, SRP9, BSG, PPA1, H2BC7, EIF5B, DTYMK, HSD17B4, CCT8, ZC3H4, PRPF3, CRNKL1, HSP90B1, CATSPER3, CCT3, APOE, CACNA1S, MSH6, PSPC1, RBBP4, SERPINB13, ILF3, ATP5MK, TRPV6, RPLP2,
ELAVL1, CDK12, SRP14, COPS5, SDHB, AP2A1, PSMD9, TUBGCP3, CD2AP, HK1, RAB3GAP2, ERLIN2, RAB35, XPOT, SAFB, ITGA2, ORC2, SF3B1, SNRPA1, TSR2, ZRANB2, VRK1, IKBKG, TOMM70, SLC25A12,
DDX19A, S100A16, MCOLN1, GYG1, PNP, SF3B2, AKT1, SLC25A1, SLK, AGO2, RYR3, LSM12, HNRNPC, MRPL43, PYCR1, TECR, MPRIP, RSL1D1, STAT2, DDX17, RPL7L1, PABPC5, UPF2, UBE2Q1, UBE2M,
SHC1, ITGB4, PSMC2, TWF1, PTPN23, SLC25A21, EXOC3, VPS33B, TSC2, IQSEC1, MGMT, RBM43, COA6, HSD17B12, ESYT2, MIDEAS, ARHGEF2, SIPA1L2, ALDH9A1, F7, DOCK7, ABHD12, ANKRD17, WBP2, FUS,
DYNC1LI1, RELA, SMURF1, DOK7, YBX3, SERTAD4, HSPA9, H2BC21, SCAP, SARS1, CACNA1B, TNFAIP2, SDCBP, MRPL44, KRT7, SNRPB, SNRNP70, GGH, DDX42, FANCD2, MSH2, QKI, CACNA1D, ZC3H11A, NOP2,
ABLIM1, SSR3, RAB11FIP5, TJP1, FERMT1, UFL1, GNL2, RPL7, IPO7, SERPINH1, KCTD3, MDN1, TRPM3, PSTPIP2, IGHG1, ATXN2L, SQSTM1, PSMC6, YEATS4, PPFIA1, HNRNPH1, TUBB2A, PCCA, TRIM41, IGF2R,
HSP90AA1, KRT77, KIF21A, EIF3E, TUBB1, HNRNPH2, CACNB3, MYO15B, LZTR1, LEO1, YLPM1, TAGLN2, COPG2, TFRC, TUBG1, RPL36AL, CEP250, SRSF6, LRRC1, UCHL5, SETX, DIP2B, ANK2, ATAD3A, NDUFA8,
BAG3, EIF3A, HSPA7, KRT82, KRT78, EXOC2, SKA1, CPT1A, WDR5, VAMP8, C8orf33, DDX39B, SPIN1, SNAPC4, CNN3, HSD17B10, FLG, GOLGA7, NSUN4, FTSJ3, HNRNPA2B1, SLC25A10, CAPZA1, SH3GL3, HUWE1,
AURKA, XPO6, TPM2, PELO, NFKB1, GMPPA, AZGP1, RMDN3, TEFM, MAIP1, SLC7A5, RPL35, DDX19B, SF3A2, PLOD3, CDCA4, CDC37, COX17, SETDB1, CCT7, UBN1, EDC4, SMARCC1, PSME3, PAK4,
SLC25A11, CACNA1E, RAB15, DOCK5, DSC2, C18orf32, MAP2K3, MIF, CAPG, TUBA3E, ATP5PD, RNMT, GTF3C2, STT3A, RAB14, TARS1, SHROOM3, HACD3, GSTP1, RIF1, NAA38, RPA1, RAD54L2, DHX57, ARID1A,
HTATSF1, WEE1, PSMA8, RPL10L, NCOR1, LRRC40, AFG2A, FAM186B, VDAC2, RHBDD2, MAP2K2, ANAPC5, GM2A, MED12, SLC25A18, TRPA1, FUBP3, S100A8, POFUT2, ARHGEF11, WDR33, DIS3L2, MYDGF, SRPK2, STAG2,
SAFB2, ANXA7, FERMT3, POLR3D, HSP90AB1, MYL12A, TAOK1, COX11, SKP1, RPL36, DPY30, NR1H2, POTEKP, CYCS, TACSTD2, STUB1, MACROH2A1, CALM1, MYBBP1A, MYCBP2, TUBGCP2, PSMD2, KRI1, MRE11, CTTN,
EXOC1, AKAP9, SCO2, SLC25A4, KDM1A, VSIG8, EXOC4, RFC4, ITPK1, ARAP1, MRPL12, FKBP4, GNL3, FLNA, NCAPG, DCD, SREK1, SCAF8, MKI67, NPM1, ATG3, SPIN3, AIMP2, CDK2, XRCC5,
TUBA8, PARVB, TFG, NR2C2, NUCLEOLIN, RBM45, NOP56, SMARCE1, GARS1, NRG1, ILK, HMG20B, PIAS4, ITGA4, GEMIN4, STK38L, HNRNPK, NSD2, PPP1CC, PPP1CA, RFT1, MAP3K14, CYP4Z2P, WDR36, CDSN,
IARS1, MORF4L2, CALML5, RBM7, CRKL, NME2P1, YWHAH, CAD, PPIB, SEC61B, CDK13, TAF15, PDXK, H1-1, GADD45A, CHERP, NONO, RPL10, TMPO, PSMA1, PDIA6, PSMD11, PDE4DIP, EEFSEC, TAF12,
CFTR, RPS25, ZC3HC1, SRPK1, KRT14, RPS7, HIGD1A, SCAF1, INA, CAMK2A, APMAP, ROCK2, PRPH, FAM120A, SNW1, MELK, HTR3B, POLR1G, OAT, PARP4, DHRS2, HNRNPA0, UBL4A, NRIP1, NAA10,
TMX1, NEK9, RPN2, URGCP, COX6C, AP1G1, EIF3L, SMARCC2, DOK1, MYO1C, RPL5, SAG, CAPNS1, CACNB2, AP3B2, RPL28, YTHDC2, LSM2, DNAJA4, RAD18, CLTB, CDC42, COPS8, DHRS7B, TENM3,
RPL18A, RNF2, PRKCI, KLC2, APOBEC3B, LRRC15, MAPRE1, LCK, FBXO25, MYO3B, MRPS23, BCAS3, ENTR1, LBR, APRT, BTAF1, OXSR1, PROSER2, MPP2, RBM22, PGRMC1, P4HB, CAP1, BCAS2, ZCCHC3,
RBM4B, QPCT, DGKZ, H1-10, ZC3HAV1, RAD51, TOP1, YTHDC1, CYP2C8, PCF11, STMN1, RC3H2, CNOT8, PPP2CA, SPINDOC, KNL1, NUP93, ESS2, TRPC6, GSTK1, RBMX, HBA2, FAF1, SRSF4, ALDOA,
SSR4, IPO9, NEK1, KIFBP, IPO5, KIF27, VTN, MAP1S, HTRA2, ACTR3, PACS1, GNAI3, CALU, RPS5, DIDO1, LGALS7B, CLIC2, FMR1, PDCD6, BID, SIRT6, TOX4, NFIC, H1-3, RPLP1,
NSF, ACTG2, MCCC2, SF3B4, DDX5, ACTR2, DMD, MYO1B, FKBP1B, ENAH, BASP1, SIRAL1, ST13, HNF1A, TRIM16, CASP6, SAP18, GSN, EIF3H, ATP2B1, ELP1, SEC61A1, HIRA, PPIE, RPL12,
NIPSNAP2, SNRPE, BCL7C, AKR7A2, PIP, PURA, LDHA, PKD1, PTBP2, KRT6B, RAP1B, STK24, SRM, RUVBL1, ACSM3, RHOC, PPP3CB, CNOT6L, MAGED2, IRGQ, AMPD1, SUGP2, HSPB1, PSMD3, RALY,
PPP2R5C, CPSF6, ANXA5, WBP11, GRWD1, PNKD, LRIF1, UBL5, HTR3D, CLASP1, TPM4, SMARCA2, INTS3, PIN1, RPL26, SACM1L, PABPN1, KLHL12, ACSL3, CTNNA1, ATP5PB, RECQL4, TMED10, WDR45B, SRRM2,
ANKRD35, EXOSC4, FOXK1, PPP6R3, SUPV3L1, ARPC5L, GMDS, AKAP8L, CLASP2, MACROD1, RPL32, CYB5B, ATP5F1A, EPN1, PPP2R2B, ACTN2, POLDIP2, GTF2I, EEF1A1, VASP, UBR5, EIF4E, HEATR4, ARHGEF6, MAP7D1,
EIF4A2, STAB1, PPM1D, ATG16L1, PRKAR2A, NUDT1, CTSH, MAP1LC3A, DLGAP4, H2AC21, APP, FIP1L1, AP2M1, DYNC1H1, TRPC4AP, KPNA1, MAFG, WDR11, MAP7, SRSF3, CDC16, PSMD7, POLR2E, PTBP3, SNX2,
ATF2, PTCD3, KRT2, LYPLA2, THAP1, RBM15, UNC80, THOC5, SPTLC1, TSGA10, AAMP, NDUFAF4, SLC2A1, PRDX1, MRPL19, SRRT, CSTB, PAICS, GRB2, DHX9, RIOK1, EXOSC3, TIAL1, MRPS11, AHCY,
NCOR2, CHD8, PSMC3, BCL2L2-PABPN1, ALDH7A1, YAE1, DIAPH1, MCOLN3, CTSD, FOXK2, S100A10, RPL27, EPDR1, GLA, UBA5, PRDX5, TRIP12, KRT6C, FKBP8, MRPS9, SART3, MICU2, WDR26, BUB3, TWNK,
SQOR, BACH2, RPS6KA4, TEX10, MARK2, DDX39A, PSMC4, AP1B1, HELLS, ZNF326, BRD4, EMD, SNRPG, NAP1L4, IMPDH2, RFX1, CLTC, TSR1, HSPE1, ASB16, HSPD1, SMARCA5, NME2, HABP4, DSG1,
TRIM28, FAF2, FAM91A1, MED23, LARP1, SFI1, XPNPEP3, WAPL, UTP18, PELP1, RDX, BZW1, CNBP, PKP2, ALYREF, PREPL, PPM1B, ABCE1, GLUD1, PARS2, TNNT1, CPNE8, ANAPC1, CFL1, NSMAF,
SUMO1, SV2A, CALR, BICD1, COPS3, MOB1A, TGM3, NAT10, TLN1, ARL8A, MYH13, ATR, POLE, PDE4D, SCFD1, PIK3R2, TRPM7, RAE1, TMED2, TPM3, DNAJA2, SND1, CHCHD6, DOCK8, PSMA4,
KRT24, NUP210, CPSF4, PKM, KIF4A, MYH7, HSP90AA2P, SNRPB2, PRDX3, ZC3HAV1L, TRHDE, YWHAE, U2AF2, PAK2, UNC45A, RCBTB1, H1-2, NKRF, FBXO6, ARL2, RPL30, KRT85, RAB2B, ACOX1, TPX2,
H1-4, TIA1, PPL, HSPA1L, KRTCAP2, DDX47, GTF3C5, LRP1B, MYH3, ATP5ME, DECR1, MEN1, GRSF1, RPL21, AAK1, COASY, PHF5A, AHSA1, NCOA7, TIMM9, H4C6, ASPH, KIF11, EEF1D, AHNAK,
F8, CREB1, ZNF510, ARMCX2, MRPL45, ANLN, RBM8A, MCM5, DPPA4, SNX3, NDUFA5, MYH1, DLAT, MVP, TUBB2B, ATRX, PFKFB3, C3, TP53, PSMB2, SRP54, IFIH1, SNRPF, SPART, ZNF638,
SNRPA, LORICRIN, PFKL, MTREX, TUBA1C, AHSG, EHD4, BLVRB, MTA3, HNRNPCL1, DGKG, ANKRD18A, HYOU1, SLIRP, SUMO4, RPL10A, ETV6, HNRNPDL, ARHGAP32, CASP7, EIF3K, GABARAP, RAB8B, CD44, LYPLA1,
PRPF19, PLEC, NDUFAF3, ANXA4, RAB2A, METTL13, COX4I1, GNB3, NR2F6, TCHP, MED4, CHTOP, TRPC3, PCYOX1, PFDN2, STK3, GMPS, STRBP, EXOC7, MYH9, ACTN3, ATP5MF, THOC6, LMNA, PRKAA1,
FANCI, TAF1, NUP205, HSPBP1, LMAN1, SEC23B, CDKN1A, VPS35, SDF4, PYCR2, ACTA1, EPHX1, CDC23, TLN2, SKA2, TRPV1, SRSF1, ENO2, CASP8, CDKN2AIP, CKAP4, MYOC, RPL19, NF1, TUBA1A,
RPL4, CSE1L, RBM25, ACP1, DDX46, NDUFA13, RNPS1, ALDH3A2, ROCK1, TPI1, PSMD1, CENPF, CHP1, GP1BB, DARS1, TMEM160, LSM3, H2AC4, LIMS1, EXOSC2, CSNK1A1, MLH1, ACADM, RBM17, USP39,
TNPO3, RAC1, STON2, PRDX2, EMILIN3, CPSF7, ERCC1, UBB, TRDN, SLC27A6, KTN1, PRKRA, ESR2, TMLHE, INTS12, CSTA, AGO1, KRT4, PGK1, ALDH2, MAP2K4, PPIL1, RPL31, TRAFD1, RAB7A,
CORO1C, RAC2, ARFIP1, EIF2B4, SAMHD1, RPL13, RCC2, EPS15, MBNL1, CATSPER4, LAS1L, RPL13AP3, CCT5, PCBP2, POLD1, SEC24B, SHOC2, CCT4, OSGEP, MED27, USP24, SLC25A22, ERP29, ATP6V1G2, RANBP6,
DDX21, SHMT1, CNOT1, LMO7, MTAP, CDK7, PUF60, CAND1, LAGE3, DSP, ASB2, KIAA0408, UROD, PPP2R5E, CACNB1, SMC4, LRP11, TRA2A, DPF2, ARGLU1, TSC22D1, SMARCAD1, WWP1, ATP5F1D, TRIM45,
H2AC7, CATSPERB, RO60, POLR1C, SYNJ2BP, RAB21, GLRX3, MAD2L1, KRT17, SEC31B, ATP1A1, MOS, CBX3, PABPC1L, RRP9, MAP3K3, SAR1B, SMN2, CCDC9, BAG4, LUC7L2, VPS51, NAPA, PLA1A, SF1,
GLS, NUDT21, DDX50, RAB5C, CIZ1, CDC40, EEF1G, H2BC5, LGALS3BP, UBA52, MACF1, SMAD3, KRT31, RPL7A, PTRH2, GUCY2F, U2SURP, TRMT61B, CCDC124, POLR1A, CDH5, ESYT1, PRKDC, KRT10, MLKL,
CDC73, CLINT1, PI4KA, STAT3, ATXN10, RAD23A, SRRM1, KATNAL2, PDHB, LMNB1, SCAMP3, RPF2, ATG2A, ZBTB7C, TYMS, NEFM, SGO2, SERPINB4, TRPV4, PPT1, KIDINS220, MRPS21, CDK5, MYOCD, MED13,
CAPZA2, RAB33B, ASB15, AFG2B, SPTAN1, KRT35, PAN2, POGZ, ERO1A, ITPR2, KCNAB1, HCFC2, AUP1, PDIA4, ARHGAP17, SSBP1, DKC1, ACAD11, CTNNB1, SLC25A13, HSDL2, CATSPERT, CNGA3, STOML2, GTF3C6,
ITPR1, CLP1, SCYL2, UBE2NL, RAB1B, RFC3, KCNH2, PC, STK38, H2BC17, TXN2, PRKAR1A, BLOC1S5, CAT, GATAD2B, NDUFS7, FEN1, PDCD6IP, RPSA, GLUD2, EEF2, RPL22, HBG2, AK2, CCDC85C,
HSPA5, HEATR1, LGALS1, RUVBL2, FSCN1, SMARCD1, DNMT1, PABPC1, NOM1, LDLRAP1, XPO1, GTF3C1, PTGES3, GPS2, HSPH1, MAGEE2, CCT6A, CYC1, STRAP, MATR3, FLCN, EIF2S3, NOD2, TTBK2, XPO5,
EIF2AK2, DDX6, PRPF8, NDUFS1, CEP78, PSMD12, CSNK2A2, TRPC1, TRPV3, RPS28, SIK2, TGIF2LY, TPCN1, TBL1XR1, RAN, FTO, SEC24A, RAB11A, MYLK2, SSR1, IQGAP2, POLR1B, GABARAPL1, HBZ, CHCHD3,
KRT32, STAG1, RPS20, CLPB, TOMM22, ATN1, PKP3, ATP2B3, DNAJC10, NBR1, EEF1B2, NUDT16L1, MMP2, RFX5, RYK, CSTF3, FH, SUGT1, SFN, YBX1, PRMT5, S100A2, DDX41, GRPEL1, LTV1,
AURKB, CASC3, MICOS13, PAIP2, COLGALT1, HSPA8, CEPT1, CATSPER1, KIF15, TTN, IK, RTN4, GCN1, TXN, CPNE3, DHRS7, ZNF207, COPB1, ATP2B2, AKAP11, ANP32B, RIBC2, RBM15B, COPA, EIF2S1,
ARHGEF12, ATP2A3, CS, EPS8L2, RPL17, GEMIN6, SEC31A, ALDH1B1, BHLHE40, HSP90AB2P, PPIF, EIF4B, PSMA2, PABPC4, SKA3, RNF17, PPP1CB, RNF32-DT, TUFM, MTPN, APLP1, HTR3C, NELFCD, PLRG1, DHX16,
UBR4, TTC9C, M6PR, CDC42EP1, ADRM1, IGKV1-5, CAPN1, SCRIB, HMGA1, RACK1, ARF1, BLM, PSMC1, PALM2AKAP2, HNRNPUL1, TNS2, PARVA, ARHGAP21, KRT71, HSPA4, KRT19, ESD, CDK4, POF1B, NSUN2,
SRP68, TUBB6, KIF26A, NUP88, PSME1, GTF2B, ARF4, GTF3C3, CNGB1, XRCC4, FLG2, S100A11, RNF130, TGM1, HAUS7, PRKAG1, KAT7, RYR1, DDX1, RBM48, AKAP1, SRP19, LRRC47, PSMD6, BRD2,
CACYBP, SRSF10, CSK, RPS27, RBM4, MRPL38, EIF2S2, ATP5F1B, PCCB, TTC1, DES, SYMPK, API5, IRS4, HADHB, PICALM, EIF3B, RAB10, FHOD1, MED14, RPS13, MYL3, SNRNP27, STOM, WRNIP1,
AGL, ATP5F1C, ZMPSTE24, EXOSC10, RPS6KB2, PDLIM7, RPS3, TPCN2, BEND5, KRT5, ACTL6A, PGAM2, BSN, EHD1, RPL3, SEC23A, TCOF1, PPHLN1, KHSRP, ATM, RANBP1, FLNB, KMT2D, GAPDH, DGKH,
AP2S1, FNIP1, STX1A, MRPS14, EIF4A1, KRT33B, ITCH, USP48, DYNLL1, ELF2, CDC5L, MCOLN2, RC3H1, UMPS, NUDC, SRI, PSMD13, SLC25A19, CEP126, LRP4, RANGAP1, DAZAP1, TRAP1, SSUH2, CNOT7,
TNPO2, NTPCR, MED16, DAP3, RPS16, PSMA6, RPS6, RANBP2, CAPRIN1, SHMT2, RAB1A, ACTC1, ACTA2, RRBP1, HNRNPR, HNRNPF, DMAP1, TRIOBP, TPM1, STXBP5, TAB2, TF, BANK1, RBM39, PARP1,
PTBP1, NUF2, MAGED1, RPL34, H2AX, DLST, RPN1, CBS, ESR1, CACNG4, PRPF6, EIF3I, KRT6A, ATP2B4, ITGB1, CWC27, DCTN2, PPM1A, CLPP, EIF6, HSPA12A, TRIM24, DHCR7, NDUFA2, MARS1,
TUBB4A, GABARAPL2, H3-4, PSMB1, NOMO3, ITPR3, ZC3H13, KEAP1, RAB6A, MAGOH, GTPBP4, CSNK2A1, ARF5, NCAPH, PPP2R1A, CACNA2D2, PSMC5, AIFM1, AKT2, CPAP, CANX, RPL3L, PKN2, MRTO4, RPL11,
EIF3D, NSUN5, NIPBL, STAT5B, MICU1, G3BP1, TCERG1, PLA2G4A, GATAD2A, ATG4A, RARS1, LIMA1, CYB5R3, NUP107, TCP1, BUB1B, FAR1, FBL, SMC1A, NCAPD2, FN1, CGN, SDF2L1, U2AF1, CHUK,
CPT2, SSB, KRT81, PTPN1, RPS15A, LAMP1, SEC24C, MOV10, PCM1, EIF3C, TAF9, CPSF3, PHKA2, ECPAS, NOLC1, MICAL1, RPS19, TNPO1, HADHA, RRS1, PABPC3, RBBP6, EIF5A2, PYGL, RFC2,
SRPRB, NKTR, VCAM1, SMARCB1, TNFRSF1B, SYK, DNAJB11, PYM1, SPRR1B, CIRBP, VARS1, RPS17, KRT13, CCDC47, YTHDF2, NOP10, NUP37, RACGAP1, DNAH3, CASP14, RBM28, UBAP2L, HSPA6, GPC4, CPOX,
RBM34, CASP9, ENPP1, MAN2A2, SMARCA4, ATP2A2, GOLGA3, DGKE, MAP3K7, HTR3A, PES1, CWC22, YWHAZ, SET, PIK3R4, TRIP13, APIP, OGT, CUL9, GIGYF1, UQCRC2, HIC2, CLN6, LRRC59, DDX24,
PRKN, ANKFY1, PRPF38B, AARS1, LENG9, OSBP2, HLTF, DNM1L, MAGOHB, RPL24, KANSL1, KRT20, PDHA1, IGF2BP1, ACACB, CARM1, ARRB2, INTS1, GOLGB1, HNRNPAB, NOC4L, VCP, VCL, PRDX6, SYNGAP1,
MRPS15, ARCN1, SLC25A5, SIN3A, RPL38, MAPK1, TIMMDC1, RPL35A, SPEN, KARS1, LAD1, TRPM1, TRRAP, STK4, IVNS1ABP, CLTCL1, MTHFD1L, GPC6, ACTBL2, SYNCRIP, ARPC5, MTA2, SUMO2, PAK1, FLOT1,
RTRAF, KRT73, VAPA, LONP1, ZCCHC8, ANKHD1, CDC45, NUP155, GPI, TTLL12, MAP1A, FAU, MLF2, ATP1A2, ELOC, SUPT16H, GNB1L, SLC37A4, LRWD1, NCBP1, TSLIG3A, MYH10, TRUB1, GYS1, ECT2,
TOP2A, SRSF5, SMC3, RPS14, PRPF40A, BAX, NUP85, GULP1, LETM2, THRAP3, AKAP8, ZYX, CPA1, THOC1, ITGA5, RCC1, CPSF2, ZNG1F, KRT18, EIF2AK4, CACNG2, MGME1, H2AC13, AP3B1, HSPA1B,
ORAI1, SAV1, BRD7, DYNC1LI2, SDHA, PBRM1, LMAN2, OSBPL8, ARRB1, TIMM10, MLLT11, PPIA, RBM10, RPS18, DDX3X, MARCKS, BCLAF1, EBNA1BP2, NQO1, DNAJC11, RABAC1, EIF5A, RBBP5, TRIM21, PEBP1,
SFPQ, MMS19, IGHG2, CCDC106, CTPS1, MCM7, WDR18, ANXA2, CHD4, INTS6, JUN, RING1, PECAM1, LETM1, WDR62, PTCH2, MED12L, TARS2, ARG1, CKAP5, CBR3, NR2F2, CLPX, KRT16, GNAS,
GNA14, TXNDC5, DNAJC7, MORF4L1, CNOT12, RPS12, PDLIM1, TTK, GTPBP1, INTS8, KRT1, EXOSC9, UPP2, COPB2, FAM162A, IMMT, LARS1, DGAT2L7P, USO1, BUB1, EIF3M, PINK1, RPL18, AP2A2, H2AC1,
RPS2, GANAB, RCN2, CHEK1, MBD3, RPS23, RPS26, ANAPC7, YES1, PTPN11, MRPS5, PRRC2C, SPTBN1, COX5A, CCAR1, VPS33A, SVIL, SERBP1, CNOT10, EXOSC1, HAT1, CNOT3, NUP153, SRSF9, DHX30,
MED24, DEPDC7, MDH2, PDIA3, PHGDH, NCOA5, NUFIP2, NIBAN2, WDR77, XAB2, BAZ1A, SON, UCK2, BFSP1, DNM1, PWP1, USP7, HDAC2, PPP1R12A, DNAJA1, RFC5, UTP14A, ATP5PF, ACTR1A, PRKCA,
CPSF1, TRPC4, CNOT2, RPS8, YME1L1, TRPC7, CDK1, TMEM33, PRP4K, ALG1, ARFGEF2, CLIC1, CDK9, DPM1, BRIX1, PCMT1, DNM2, SERPINB2, HNRNPA1, PPID, DNAJC13, ANAPC2, GNAI2, VPS36, RBM12B,
ARPC3, DHX36, DDOST, APBB1IP, ARR3, FASN, ELOB, HIP1R, SMCHD1, TNRC6B, PSMA7, NEDD4, RPS3A, ILF2, CTNND1, P2RX1, HSPA4L, GOLGA4, MRPS31, PFKP, RRP12, PNN, SNCA, MRPS27, NIPSNAP1,
RRP1, DDX27, PRDX4, POLR1E, RBM14, RPL29, COXFA4, BOLA2, TANC2, MRPS22, ALDH18A1, TNFRSF14, ALDOC, PFN1, VAT1, SEPTIN9, SLC39A7, LDHB, CRNN, ING5, DCTN1, RCOR1, PDCD10, SRSF8, UBE2C,
PAK5, YWHAB, UQCRC1, ERP44, WDFY3, DBN1, HNRNPU, KIF2C, DDX23, CSNK2B, RERE, UPF1, TOMM34, DNAAF4, CCT2, SERPINB3, TRIM29, H2BC13, NBN, SMTN, GSK3B, ECH1, LIN7A, EWSR1, YWHAQ,
LLGL1, ISG15, MTA1, PLS3, ASB9, EIF4A3, MAP1LC3B, SEC22B, SLC1A5, HR, KRT8, TCEAL2, FAM107A, TMC1, S100A7, ANXA1, IQCB1, SF3A1, SDC3, CLCF1, KRT27, EZR, LYPLAL1, PXN, ANXA11,
RAD23B, TUBA1B, NDUFS2, DDX20, SRSF2, QARS, HNRNPL, BCAP31, PPP4C, WDR48, RAD21, AFG3L2, CAPZB, H1-0, PCBD1, IQGAP1, TAB1, PIK3C2A, PRH2, MYO18A, ITSN2, CCNT1, NAP1L1, SYNGR1, RPL6,
PKN1, HBG1, UBC, RGS3, CACNA1A, EIF4G2, GOPC, CPNE1, YY1, DSG4, RPS11, ATG7, CUL3, YWHAG, NOC3L, HERC2, LANCL1, RAP2B, TUT4, TAF5L, ACADVL, CATSPER2, PCNT, MTHFD2, CHM,
MCM2, PEF1, CD4, FLNC, ATG4B, MAP2K7, TRPM2, H2AZ2, THOC7, CDC20, KYAT3, FARSB, PMVK, EEF1A2, CDIPT, KRT76, EPPK1, VDAC3, EXOC5, AGK, RPL15, NFATC2, PLK1, RANBP9, ABCF1,
GLO1, ALB, ORC3, RPL13A, GFAP, MAP4, PHB2, LGMN, RIPK2, ACTB, DAD1, RAB39A, HNRNPD, HLA-B, PRKCZ, NACC1, TRPC5, NBPF8, SLC25A3, STIM1, SF3B3, HNRNPH3, KRT3, BZW2, CUL1,
H3-3A, MRPS2, KPNA2, USP42, YARS1, GAR1, PFKM, HDLBP, PRPF39, PRCC, EIF3G, PRPF31, CRMP1, SH3GL1, CUL5, HNRNPA3, CNGA1, C1QBP, AFDN, WDR6, MYL6, ERLIN1, SRP72, EPB41L3, EPB41L5,
EPS15L1, STBD1, NXF1, ETF1, CSNK1A1L, TBC1D2B, POLR1F, HIP1

Link: http://www.ncbi.nlm.nih.gov/gene/7431
